brdt
Homo sapiens, Harmonizome dataset GeneRIF Biological Term Annotations

bromodomain, testis-specific. BRDT is similar to the RING3 protein family. It possesses 2 bromodomain motifs and a PEST sequence (a cluster of proline, glutamic acid, serine, and threonine residues), characteristic of proteins that undergo rapid intracellular degradation. The bromodomain is found in proteins that regulate transcription. Several transcript variants encoding multiple isoforms have been found for this gene. [provided by RefSeq, Jun 2011] (NCBI Entrez Gene Database, 676)

Set type: biological term
Association: gene-biological term associations from literature-supported statements describing functions of genes
Measurement: association by literature curation

Genes (4):
- BRD2 (bromodomain containing 2)
- BRD3 (bromodomain containing 3)
- BRD4 (bromodomain containing 4)
- BRDT (bromodomain testis associated)
